Gene set: Motor Cortex-cross-species cluster-Astrocyte 1
Species: Homo sapiens
Database: Enrichr library Azimuth 2023
Set type: marker genes of a cell type
Resource: https://azimuth.hubmapconsortium.org/

Genes (9):
- FGFR3 (fibroblast growth factor receptor 3)
- ANGPTL4 (angiopoietin like 4)
- AQP4 (aquaporin 4)
- RASL12 (RAS like family 12)
- ENTREP1 (endosomal transmembrane epsin interactor 1)
- GJA1 (gap junction protein alpha 1)
- AGT (angiotensinogen)
- SLC14A1 (solute carrier family 14 member 1 (Kidd blood group))
- ID3 (inhibitor of DNA binding 3)
